GO0005201 extracellular matrix structural constituent
Mus musculus, miEAA, miRWalk GO mature

microRNAs (11):
- mmu-let-7b-5p
- mmu-miR-124-3p
- mmu-miR-15a-5p
- mmu-miR-17-5p
- mmu-miR-181a-5p
- mmu-miR-24-3p
- mmu-miR-29a-3p
- mmu-miR-29b-3p
- mmu-miR-497a-5p
- mmu-miR-541-5p
- mmu-miR-9-5p
